Organism: Homo sapiens
Source: KEA3, BioGRID 2021 library
Content: binding partners from BioGRID

Interacting proteins (186):
AKT1 AMY2A APBB1 APP APPL1 ARF1 ARFGEF3 ARHGEF12 ARRB1 ARRB2 ATP5F1A B3GNT2 BAP1 BMI1 BRAF CAD CAMK2A CAMP CAND1 CBL CDC25B CDC37 CDK3 CDK4 CDK5
CDKN1B CDKN2A CDKN2B CHEK1 CHRAC1 CLU CRKL CSK CTBP1 CTNNB1 CYP17A1 DAZAP1 DEPDC5 DUSP10 DUSP14 DUSP15 DUSP18 DUSP19 DUSP21 DUSP26 DUSP29 EEA1 EED EEF1A1 EEF2
EGFR EHD1 EIF4A3 EP300 ERBB2 ESR1 EZH2 FBXO6 FDPS FFAR2 FGFR4 GHR GNAI1 GRB10 GRB14 GRM1 HDAC3 HDAC6 HMGCR HNRNPL HOXC6 HSP90AA1 HSP90AB1 HSP90B1 HSPA5
HSPA8 IGF1 IGF2R IGFBP3 IL13RA2 ILKAP INSR IRS1 JAK1 JAK2 JUP KCNIP3 KDELR2 KLK5 KRAS LYPD3 LYZL2 MAN1B1 MAP2K1 MAPK12 MATK MDM2 MPZL2 MTA3 MTOR
NAT2 NEDD4 NF2 NPRL2 NPRL3 NTRK1 PCNA PHB2 PIK3CD PIK3R1 PIK3R3 PIM2 PPM1A PPM1F PPP6C PRKDC PSMC5 PTEN PTK2 PTPN1 PTPN11 PTPN12 PTPN6 PTPN7 PTPRR
PXN RAB1B RABGEF1 RACK1 RASA1 RELA RET RICTOR RNF4 RNF41 RPL11 RPS16 RPS27 RPS3 RPS4X RUVBL1 SEC24C SEC31A SH2B1 SHC1 SIRPA SLAMF1 SLC23A3 SLC25A5 SLC39A7
SNAP29 SOCS1 SOCS2 SOCS3 SRC SSH1 STAT3 STYX SYVN1 TAOK2 THRSP TP53 TRAPPC11 TRAPPC12 TRAPPC13 TRAPPC2 TRAPPC5 TRIM25 TSC1 TSC2 TTYH2 TUBA4A UBB UBE2M UBQLN1
UNC5CL USP9X VAV3 VIRMA VPS45 YAP1 YWHAB YWHAE YWHAG YWHAQ YWHAZ

Kinase: IGF1R (insulin like growth factor 1 receptor)
